ZNF526 (zinc finger protein 526)
Homo sapiens, ChEA3, ARCHS4 co-expression library

Content: the 300 genes whose expression follows the factor's most closely across public RNA-seq samples

Co-expressed genes (300):
CA5A, ZNF788P, ZNF850, ZNF556, CATSPERG, ZBTB8B, OPA3, PROSER3, TCF23, FAM221A, ST3GAL2, ZNF500, C5AR2, OR7D2, TRIM73, PKD1L2, P2RX5-TAX1BP3, TLCD2, TSLIG3C, NPFFR1, OR6C74, TFAP4, HCAR1, GLB1L2, BCAS4,
ZNF891, ZNF713, PNPT1, OR9I1, AP4S1, PPP5D1P, METTL21A, OR1B1, MOGAT3, ZNF70, PPP1R10P1, FOXL2NB, ZNF774, GEMIN6, SCLY, OLA1P3, IZUMO2, TMEM105, KIR3DX1, QTRT1, PIGQP1, PRR19, ZNF8, MRPS17P1, TMEM266,
SFXN2, CNR2, POLR1G, ZBTB3, ZNF793, NMNAT1, NPBWR1, DHODH, PDZD7, MORN3, RDH13, PCBD2, SH2D3A, KCTD19, ZBTB8A, PDCD6IPP2, FBXO48, SLC35E3, RILPL1, F2RL3, TAF8, ZNF99, GTF2IRD2, SPRYD4, H2AC11,
ZNF101, OR2T7, PUS1, SLC60A2, OLA1P2, ZNF716, CLN3, DAND5, ADGRD2, RAD51D, HINFP, TSPAN10, PDE4C, STOML1, LRRC57, WTIP, STAG3L2, ZNF785, ATP1A4, ZNF385C, GTF2IP7, NOS1, FEM1AP3, PSPN, GNB1,
SH2D6, CHAF1B, NOL9, IL12RB1, MTO1, STPG1, OTUD6A, CFAP92, TMEM213, SKA1, HYKK, PCDHB1, ZNF554, MCF2L2, GALR1, ZNF431, ZDHHC24, MTFMT, TMEM192, ASB18, APP, KRT8P50, KCNG4, WFDC1, AP5S1,
PPP3R1, SLC25A45, DMAC2L, MPV17L, POLN, CABP4, DBF4B, ACOT11, GAPDHS, ZNF674, ZNF611, ZNF169, AMD1P4, SCAND2P, ACOXL, POLR2J3, ZYG11A, ZBTB25, TCEANC2, ZNF664, SLC14A2, C2CD3, ZKSCAN3, CYP27C1, DFFA,
GSTO2, ACKR2, RNFT2, HELB, CGAS, NCMAP, MRLN, CYB5R5, CLDN25, SLC26A8, XPNPEP3, NUGGC, CARD14, ZNF383, IZUMO1, CCDC122, PAAF1, GLB1L3, PCDHA9, MEIOC, TRIM41, METTL2B, PCSK7, ACBD7, MANSC1,
MSH5, CCDC38, ZIM3, CDC50A, CEACAM22P, HYPK, TRIM72, INO80C, PXMP4, PDE11A, PGBD4, ZNF587, ZNF835, PCDHGA6, PLA2G4C, DLEU1, KIF6, ATP8B3, RPP14, ZNF506, VENTX, COX18, PLEKHD1, RPS6KA5, CCDC200,
PTGES3L, CSPG4P12, ARSG, GRM6, NOTO, SPC24, CCNB3P1, ANKLE2, NANOG, KCNA7, PTGR2, OVOL2, EXOSC6, ORAI2, TOR1AIP2, MAP3K15, ABHD1, TCAF2, EFCAB12, INGX, BCL2L2, DAPK2, SPIRE2, FAAP24, KLC3,
LHFPL5, ZNF829, LETM2, ZNF557, ZC3H12D, ZNF26, CCDC142, RNF222, NRDE2, GOSR1, ACTG1P9, FUT1, PIF1, SLC52A1, FER1L5, ZNF19, YWHAG, ZNF382, RHBG, MTND4P30, ZNF320, FAM227A, ARF3, ZNF665, SMIM31,
ZNF684, ELOCP33, AACS, CEP89, LRRC74B, RILPL2, STMND1, IDO2, OPRD1, SPATA6L, STRC, NANOS1, PTCD1, ZNF562, ZNF200, TMC2, TMEM116, KCNJ14, CRPPA, EFCAB11, CLSTN1, MAGEA10, ZNF969P, SNX29P2, GSTT4,
CCDC125, ZNF814, NR1I3, CNKSR3, PABIR3, ZNF843, GABPB2, LRRC36, FAM228B, PDP2, ANKLE1, ZNF766, ZNF7, PRKAR1A, PDE12, FAM168B, ZNF619, CHRM5, MAS1, PCDHA4, DAB2IP, HTN1, TMEM236, FBXW12, CALM3
